Tnfalpha-eiger signaling pathway core components (TNF-C)
Drosophila melanogaster, FlyBase signaling pathways

Identifier: FBgg0001561
Parent terms: subgroup of Tnfalpha-eiger signaling pathway (TNF)

Members (12):
bsk, egr, grnd, hep, lic, Mkk4, msn, Tab2, Tace, Tak1, Traf6, wgn
